GO term: intracellular protein transport
Species: Xenopus laevis
Database: Gene Ontology annotations
Description: The directed movement of proteins in a cell, including the movement of proteins between specific compartments or structures within a cell, such as organelles of a eukaryotic cell.
Identifier: GO:0006886
Parent terms: is a protein transport; is a intracellular transport; part of intracellular protein localization
Child terms with annotated genes: protein import into nucleus (32); protein export from nucleus (5); protein targeting to vacuole (5); protein transport within lipid bilayer (2); protein import into peroxisome membrane (1); intracellular protein transmembrane transport (26); endosome to plasma membrane protein transport (2)
Aspect: biological process
Evidence codes: IEA electronic annotation; ISS sequence or structural similarity

Genes annotated directly (1):
- scg5.L (secretogranin V L homeolog): acts upstream of or within, ISS

Genes annotated directly: acts upstream of or within, IEA (196):
stx11.S, ap1m2.S, rph3a.S, sar1b.L, cd74.L, sytl5.L, ap3b2.S, ipo11.S, kpnb1.S, sec24c.S, ap4m1.S, chm.L, sytl5.S, exoc6b.S, ap2s1.L, rab3d.L, stx6.L, napa.L, copg1.S, uso1.S, ap1g2.L, snapin.S, xpo6.S, nup214.L, xpo5.S,
stx2.L, selenos.L, cog3.L, ttc24.L, copg2.S, xpo7.L, bcap29.S, tgfbrap1.L, snx5.S, sec24d.L, cltc.S, copa.L, ap1b1.L, ap3s2.S, sytl2.S, ramp3.L, vti1a.S, ipo4.L, copb2.L, rab3a.S, tnpo2.L, ap3m2.L, gga1.S, stx16.S, sec24d.S,
cltb.L, snx11.S, gga1.L, rab3c.S, rab3d.S, ramp1.L, gga3.S, ap1s2.S, ap1m2.L, sytl1.L, ap1s2.L, clta.S, snx5.L, sec61b.L, ap1s1.L, ap2m1.L, sec61g.S, vps41.S, appbp2.L, ap3d1.L, ap4b1.L, tnpo2.S, ap1s3.S, vps26c.L, ap1s1.S,
stx6.S, copa.S, sec23a.L, stx5.L, XB5896658.S, uso1.L, snx9.S, snx9.L, rph3al.L, vps26a.S, snx10.L, stx18.S, copb1.L, sytl2.L, ap3b1.L, vipas39.L, sar1a.L, bcap31.L, ipo13.S, napg.L, sec24b.S, cltb.S, ipo8.L, stx4.L, stx11.L,
sytl4.L, sytl3.L, ric1.S, snx2.S, selenos.S, appbp2.S, ap1s3.L, ap1g1.L, sar1a.S, cltcl1.S, copz1.S, rims1.L, vps16.S, ric1.L, ipo9.L, rph3al.S, rab3b.S, snx10.S, ipo7.S, xpo6.L, ap4e1.S, clta.L, ipo7.L, sec23b.L, ipo9.S,
cse1l.L, sec24a.L, ap3d1.S, tnpo1.L, vps26b.L, ap4s1.L, ap3m2.S, vps18.S, sytl4.S, snx6.L, exph5.S, ap1g2.S, stx3.L, stx16.L, vps26a.L, bcap29.L, ap2a1.L, copz1.L, sec24b.L, xpo1.S, snx33.S, ap2b1.L, ap3s1.S, copb2.S, srpra.L,
ipo13.L, cd74.S, copg1.L, stx12.L, vti1a.L, sec24a.S, xpo1.L, chm.S, cog7.S, rab3b.L, stx1b.L, rab3c.L, exoc6.L, vps26b.S, stx5.S, rims1.S, tomm20.S, stx18.L, cog3.S, snx2.L, ramp1.S, copb1.S, sytl1.S, ap2b1.S, cltcl1.L,
rab3a.L, tomm22.L, sec61g.L, cse1l.S, ap1b1.S, f8a1.L, sec23a.S, cog7.L, ap2a2.L, tnpo1.S, ap1m1.S, cltc.L, vti1b.S, napb.S, xpo7.S, ipo5.L, rims2.L, stx1a.L, ipo5.S, snapin.L, sec24c.L

Further genes annotated to more specific terms (55):
fgf9.S, hikeshi.L, kpna1.L, kpna1.S, kpna2.L, kpna2.S, kpna3.L, kpna3.S, kpna4.L, kpna4.S, kpna6.L, kpna6.S, kpna7.L, kpna7.S, lonp2.L, m6pr.L, m6pr.S, mon1a.L, mon1b.S, nutf2.L, pam16.L, pam16.S, pex10.L, pex10.S, pex12.L,
pex12.S, pex13.L, pex14.L, pex14.S, pex2.L, pex26.L, pex5.S, ran.L, ran.S, rilpl1.L, rilpl2.L, rtn2.L, snupn.L, timm21.L, timm21.S, timm23.L, timm44.S, tnpo3.L, tnpo3.S, tomm40.L, tomm40.S, tomm40l.S, tomm7.L, tpr.S, tram1.L,
tram1.S, tram2.L, tram2.S, vps35.L, vps35.S
